cholesterol O-acyltransferase activity
Drosophila melanogaster, Gene Ontology annotations

Catalysis of the reaction: acyl-CoA + cholesterol = a cholesterol ester + CoA.

Identifier: GO:0034736
Synonyms: acylcoenzyme A:cholesterol O-acyltransferase activity
Parent terms: is a sterol O-acyltransferase activity
Aspect: molecular function
Evidence codes: IEA electronic annotation

Genes annotated directly (1):
- CG8112 (uncharacterized protein): enables, IEA
